# Brain_Hippocampus_Middle

Organism: Homo sapiens
Source: Harmonizome dataset Roadmap Epigenomics Cell and Tissue Gene Expression Profiles
Set type: cell type or tissue
Association: gene-cell type or tissue associations by differential expression of gene across cell types and tissues
Measurement: gene expression by RNA-seq

High expression (1471):
PPP3CA ANKRD20A2P ANKRD20A1 ZCCHC17 CLDND1 KIF3A MBP QDPR ZC3H13 PAQR6 PURA NEMF MTURN NAPB DYNC2I1 PKP4 PAAF1 ANKRD26 BAZ2B SRPK2 C1ORF134 CNP RSBN1L LHPP SLC48A1
CSPP1 MPHOSPH8 C12orf43 DYNC1LI2 ANKRD20A4P GJC2 MAP6D1 GFAP ALDOC AHI1 WBP4 FBXW7 CFAP53 NRDE2 CA11 MAP7D2 RBMX2 CCP110 SEPTIN4 CCDC30 RAB40B RB1CC1 HAPLN2 CFAP210 PDCD7
CCDC144CP CCDC148 FRA10AC1 UPF3A CWF19L2 CEP290 SEC62 TTLL7 YIPF4 TP53INP2 SEPTIN7 RAB3IP PPIG ZRSR2P1 CDC42BPA RAPGEF4 POLR2I MTRNR2L8 ZNF326 CBX6 MICU3 MNS1 VXN SLTM ASPHD1
SLC44A1 COPS9 CARNS1 HSP90AA1 DNAAF11 ZC3H8 RSRC1 SLC5A11 RHBDL1 NEK1 KCNH3 SPACDR ZSWIM9 CYP46A1 NKAP SCAPER ANKRD36 SNPH GLIPR1L2 YWHAB TFPT PIGX WIPF2 CCDC91 PAIP2B
LOH12CR2 TRIM41 C12orf76 DBNDD2 CDIP1 HIPK2 RNF20 GOLGA7 RSF1 KIF5B PXK PLEKHB1 HDAC11 CERCAM FAM217B MINDY2 BDP1 AHCYL1 AKAP9 EPCIP-AS1 TBC1D12 BRD10 CAMK2G NMT1 SECISBP2L
MAP9 GDPD1 TSR2 SHTN1 NEFH ANKRD18A ZNF785 DNAJB2 PRRT1 NSRP1 FOXO4 UPF3B ESF1 SDCCAG8 RAC1 ANKRD40 SLC17A7 FAM229B ATRX OSBPL1A SPAG8 GPATCH11 MAN1A2 HPCA ATP5ME
UPF2 MAP1A ARID4A MAP4K4 ABCA2 TPPP PHF14 XIAP FRG1BP BEND6 PPP1R12A NIPAL3 KLHL2 VWA3A FLACC1 PLAC8L1 SNCG SLC35G5 ZDHHC11 TAF3 DDN C1orf35 TCF25 ZDHHC11B SYP
CAMK2N1 CCDC88A GATD1 TSC22D4 TRMT10B ZBTB7A CIRSR ANKRD11 EMC2 BOD1L1 CDK19 IGIP RUNDC3A HAUS7 PDS5B NENF SLU7 ZNF37A MAPK8IP1 DNAJC7 PANK2 SPTBN1 PEBP1 LINC02210 CCDC7
ASRGL1 PIP4K2A NRGN SLC12A5 MAST3 CPLX1 DLGAP3 RAD50 TSGA10 PHAX ARID4B VAMP2 RNF220 SLC25A41 LUC7L3 DNAI7 ROM1 KCNMB4 FN3KRP LYRM9 KIF5A TTLL9 SERPINI1 CCDC146 CFAP43
GRK4 PSD C18orf32 TMEM178A NDUFA3 C22orf46P FAM131A SELENOW RSPH1 YPEL4 BGLAP PLEKHH1 SAP18 IFI27L2 SEPTIN8 KCNC4 TREX2 KLHDC9 TMEM144 HSD11B1L DRC1 MED19 ZNF397 NDRG2 ZRSR2
FXYD7 SNRNP27 AIFM3 NANOS3 MAP4 SPTBN4 RASL10A TCEA2 TSNAXIP1 CCDC191 PRKCG DOC2A PACSIN1 BEX4 DFFA PLCB1 ROGDI SYN1 TERF2IP UCN ZC3H6 ZNHIT6 SAFB2 GSTM5 TTF1
NCDN KLHL32 KIF6 DOHH NSMF KCTD17 EIF5B CES4A DEMA1 KIF21A FBXL16 SFXN5 FMNL2 RNPC3 NDUFAF8 CCDC92 RAB11FIP4 RAB6B COPRS VN1R1 PGM2L1 CALM1 ANKRD12 CHD5 CFAP157
RAPGEF5 GRIPAP1 GAB2 ZMAT2 TSLIG3C RUFY2 NPM2 HSPA12A KCNK4 GPRC5B TBCB DTNA CEP126 PFDN2 HMGN2P42 KCNN1 ARHGAP5 KLHL5 LIN7B CDK18 FBXO44 LGI4 CHN1 ANKS1B RABL2A
SLC35E3 TMCC2 C3orf62 TARS3 RBM25 ATP6V1G2 ACSL6 ATP6V1H CALM2 ZC3H15 HHIPL1 SLC25A18 BAZ1B CAMK2B NCS1 GRIN2C ATL1 FAM161A SPACA9 SLC4A1AP LYRM7 DAAM2 RTF1 GPR155 NUDT3
PCDH9 ZMYM5 ZNF793 EPB41L1 DZIP3 FAHD2B ANKRD13C-DT PMVK SRCIN1 CFAP96 DYNLL1 MAPK11 HABP4 CX3CR1 ACBD7 LRRC23 LRRC46 PPP3R1 ICOSLG SCN3B MARCHF2 RUNDC3B NEK11 RASD2 CASKIN1
TMEM59L DYNC1I2 RNF170 PNISR NEGR1 FRG1 SANBR DLG2 LARP7 CHADL GABARAPL2 PCLO JAKMIP3 NOS1AP ZNF91 PPP1R9A NEIL2 FBXO2 LRP2BP RPGR TEX29 COL24A1 GNL1 SLC25A23 MON1B
FBXW4 CRYBB2 MAP3K10 DLG4 CPLANE2 SVIP MYO6 PLLP ODAD3 BBOF1 BRSK1 CCDC174 PRKAR1B CHST1 XPA PDXP SPEF1 SNHG28 HPX TPPP3 RNF208 NTNG2 POLR2F CETN2 CYP2E1
ALDH6A1 PABPN1 TRIM44 TCFL5 PARD6A MID1IP1 DNM3 TCEAL3 GUK1 VAPB GIT1 PADI2 IFT54 P2RX7 GOLGA4 STK32C KIF5C FDX2 CCDC181 ADAM11 STX1B GPR162 PLAAT3 C8orf44 GP1BB
JPH4 CACNB4 METTL2B DEAF1 METAP2 MT1F CELF5 GNAQ EEA1 C14orf132 ZBED11 APLP1 CATSPER2 LRRCC1 BIN1 SPAG16 MAPK8IP2 SAXO4 SERGEF NAP1L5 MSRB2 WBP2 KIAA0513 NIPA1 ATP6V0E2
TUBG2 CCDC144A NDUFB8 DYNLRB1 EFHD1 ATAD3C IL17D CAMK1D USP46 DHFR2 KIF27 TAF15 SRRM3 EML2 STOX1 ASPNAT NACC2 RABL2B RABEP1 FBXO15 TDRD6 KNOP1 HCN2 ZDHHC14 COBL
CLN8 CST3 SYNGR3 MRFAP1 NPHP1 ITSN1 TJAP1 GPM6B DSTYK TERF2 TMOD2 CDKL2 SRP19 CDK11A IZUMO4 BTBD8 DRC9 ZCRB1 PTGDS NPTX1 CPEB1 LMTK1 GOLGB1 ARHGDIG ERICH1
ZER1 IDS ANKRD24 ELOB COL9A2 LAMTOR4 SPMIP6 PPP2CB DYNC1I1 FLCN DNAAF10 ZGLP1 MLH3 STUB1 ZMYND10 CCDC25 NBPF20 ANKDD1A IQSEC2 ZCCHC24 TEF EDF1 GARNL3 IPO13 CDC40
CADM4 CRIPT HDDC2 CLU CRACDL LACC1 GPC5 DNAAF9 ATG4C ACSBG1 SGK3 SPIN2B BRD9 CEP19 KCTD16 MAPT CENPB NPTXR SBNO1 SPX GABPB2 ASPRV1 COL5A3 HINT3 TSPYL1
RAPGEF3 KCNN3 SLC9A6 HMBOX1 FEZ1 DTNBP1 BCL2L2 DNM1 TTC1 PPP1R3E PREPL BEX2 TRIP11 SYT17 B3GNT1 NINJ2 FAHD2A TGFB3 YWHAH RAB26 SIRT2 OTUD7B LCA5 NUDT16 NRXN2
GKAP1 NXPE3 SFSWAP CCDC82 CEP15 RMDN3 NAPEPLD NRIP3 GPR83 KBTBD6 PRPF38B PLD6 TUBB4A PEX5 RIDA UNC5A ENTREP2 XKR6 USP8 SLC60A1 ZCWPW1 UGT8 EPB41L2 IGSF8 NMT2
ELFN2 SPOUT1 ALDH8A1 BEX1 ZNF566 ROPN1L ATP8A2 DNASE1L2 MPHOSPH6 COX6A1P2 KLC1 RASGEF1A MAPRE3 DDX46 S100A13 ALAD GFOD1 AGAP2 BAIAP3 SCLT1 KHDRBS3 CCDC34 GAS7 PTP4A2 SNCA
CWC27 ARHGEF37 MTMR10 AK9 LANCL2 NRN1 ATP6V1E1 GNG7 UBE2M SYNJ2 TRIM23 SHOC2 DMTN RUNDC1 TRIM2 PAQR8 BBX CASTOR3P AP3B2 CCDC112 HIRIP3 ZNF429 QTRT1 GNAO1 CPOX
RALBP1 ACER3 DDRGK1 CTR9 KIAA0930 NFASC TTC3 HSPA2 TSPAN7 USE1 MDP1 TTYH2 FSCN3 CEP104 ITPK1 ENPP2 BSN SERPINC1 RSPH14 ALG11 ACYP2 NPIPP1 MFAP3L FIS1 FAM228A
NCKAP5 MAGI2 CLDN11 EID2B GABBR1 PITHD1 COL11A2 NRXN3 EXTL1 BSCL2 SLC27A5 MYO18A TF SRPK3 FAXDC2 CCDC13 STX1A BOK FEZ2 ENKUR HMGN5 SHC4 SERINC1 EPN2 ANP32B
CABP7 ICA1L LCMT1 PLA2G4C KIFC2 KIN MPZ ST6GALNAC6 GPATCH4 NSFL1C RAB3A FHAD1 STAG3L3 ABHD8 PALM RHBDD2 SPOCK1 KNDC1 CMSS1 ZNF554 MED29 C19orf18 GALNT8 RASGRF1 ENO2
RDX GLUD1 VPS53 PINK1 NGRN CIMIP2B DCTN1 TAGLN3 PHLDB1 PHLPP1 ZCWPW2 HAP1 PPP1R21 RTN3 SMOX CCDC66 CLASP2 ASIC3 GRM1 ZNF638 BHLHE41 NYAP1 GNPTG BBLN ATP1B2
ANK3 NUDC MYRF ALDH7A1 MAP1B ORAI2 TAOK3 IRAG1 ADAP2 TSPYL4 ANKRD35 MAP1LC3A ODAD1 SCN3A USP54 NCAM2 DNAJC6 CETN3 CERS1 PNLDC1 LGI3 SLC1A3 FAM177A1 TMEM151B GDAP1
ARL13B ZYG11B DPYSL2 NACAD CABLES1 STAG3L1 INAFM1 SLC2A11 CIPC RNF141 ZBTB20 SPOP NDUFAF2 CORT TCEAL4 SLC22A14 TIPE1 TTC14 ZEB2 SH3GLB2 RP9 C1orf216 METTL6 TMPRSS5 PSME3IP1
VPS41 TOMM7 QKI ZNF540 DNAJC18 WASF3 LYRM2 DNAAF4-CCPG1 METTL25 DAAM1 SCD5 NPFF SLC30A3 TNRC6C ADIPOR2 S100A1 SNX10 ABCG2 SMIM13 FAM81A HCFC1R1 STOML1 ZNF436-AS1 WNK1 PPP1R7
SLAIN1 ZNF587 MAPK10 PSD3 SMIM7 PDZD4 BLOC1S1 FTH1 SNTA1 OSCP1 PITPNM3 APBB1 SMIM29 GUCA1B AVIL PPM1K COX4I1 IFI6 C16orf46 TMEM81 ADAP1 WNT10B ASB1 GLTP CLCN4
CASC3 RIBC1 PDXK SEC11C ZNF713 MRFAP1L1 FAM219A SCAMP5 COX6A1 THRA BCL2L2-PABPN1 GTF2H5 SREK1 RNF146 RYR1 BMPR1B DDX10 HSPA1A NCOR1 CRELD1 YPEL3 UROS NAPG TMEM232 CNIH2
CRYM AFMID NDUFA13 ODR4 METRN SUGP1 IFT172 HRAS ZBTB47 GAREM1 HSPA1B PRXL2A LMO4 CSPG5 NAP1L3 KCTD2 NFIA GDI1 FAAH ADCY2 CENPBD1P GCC2 RALGDS KIAA0408 APOD
PIP4K2B MVB12B C1orf122 LMBRD2 DIXDC1 CAMKK1 DOCK3 RAPGEFL1 ICAM5 YTHDC1 LIMCH1 RABL6 DDX55 SIRPA ROCK1 ABHD12 AGAP1 MORN4 ITPKA GNAZ NDUFB1 FIBCD1 KCNAB1 PDZD7 STMN3
CFAP70 SLCO3A1 INO80B SEPTIN5 ZNF791 SHANK1 FXYD1 CFDP1 LMAN1L PHIP BAIAP2 EVI5L PPIL6 MSH3 CFAP36 ENOPH1 EGFL8 C1orf52 RNF13 YAF2 SNURF EIF3J TCF4 STAG3L2 LAS1L
FSD1L SURF6 ADCY1 SLC22A17 ZNF365 LMTK3 ASTN2 NSMCE1 GDE1 ARFGEF3 KIFAP3 PNPLA8 ATP2B1 OLFM2 HNRNPUL2 VSNL1 SHISA4 GPER1 MAFG MYL6B SPATA2 DLG1 FRS3 AP4S1 TRIM9
ZNF404 DPF1 CSRP1 MAPK3 POLN FAM171A1 SEMA6B MYRIP SNRNP25 MIGA1 KDM5A TNK2 APC2 ZNF30 MAP3K13 AMZ1 DGKG MIA GLUL CAMK2N2 LAGE3 DNAJC21 CCDC24 SOBP MORN2
FBXO27 AGAP3 CACNA1B LYNX1 CCAR1 MYH7B MTRFR GATAD1 CACNA1A SLF2 GDF1 SNORC WDR70 MMD ZMAT1 CHD6 WDR31 LARP1B HYPK SCG5 SUGT1P3 ZFYVE21 RIMS3 KTN1 CCDC159
TAF13 BMERB1 KLF16 KBTBD11 RBBP6 CCDC136 SRP14 PGBD5 NICN1 ABLIM2 DEF8 ATP6V1F SYT11 SNRNP35 KIAA0319 CDKN2D RNF103-CHMP3 GOLGA7B CTTNBP2 RASSF2 PDIA2 GMFB DRC12 LRP4 AMN1
PNMA2 WBP1 TBC1D13 AAK1 MAGEE1 PIANP PRKACB PIN1 CDK5R1 CEP78 DUSP8 ANKRD65 STOX2 IQCE CCSAP CFAP161 TXNL1 CHCHD10 VHL PACS2 TPRN ADGRB1 AIF1L PLXNB3 MTCL3
RBM48 SAMD12 NAT14 SIK3 BAAT KIF1C MXI1 PHKG1 TMC7 UTP14C CFAP46 PNCK TMEM219 RUFY3 MTDH PCBP4 ARHGEF4 B3GAT3 KCND3 BPTF TRAK2 SOD1 SLC22A1 PPP1R3F COLGALT2
SLC24A3 ENOX1 ALB DOCK1 TLCD5 HBA2 TMEM17 PIN4 ARLN ELK1 TBCA CRYAB SASH1 KPNA5 HYCC2 TCAF1 SGSM1 KIF17 CEP97 CAPN3 DNAH12 DACT3 PANX2 ANKRD16 USP11
CCDC186 SMIM11 PGAP4 OPHN1 MISO1 PNMA6A CFAP45 FAM171B CAMSAP2 SYNGR1 NDUFS5 C2orf69 ADGRB2 KCTD13 RTN1 AK1 HTATSF1 DRC3 REEP2 ZNF652 TBC1D3C TRAPPC2L MORN3 SGIP1 TRPM2
MAPRE2 CPNE5 PLGLB1 MICU1 GBA1LP IL34 CELF6 NDRG4 KCNIP2 FAM168A YPEL1 CLIP2 HSD17B6 SEC14L1 PDE4C BCAN DDX24 ARNT2 NSF FBXO41 SEPTIN3 MDH1B HDHD2 TK2 RGS20
TSLIG1 C9orf78 CACNB1 MAP7 DTX3 FGFR2 SURF2 ATP1B1 RWDD1 SPEF2 SCHIP1 DCAKD SPAG9 APC ZBTB18 EEF1AKMT1 PRKCB HBA1 MYO9A KCNIP3 CYRIA INKA2 ARHGAP21 ARHGEF25 CHST6
AKAP7 PHF20 PSMC5 DYNLL2 PEA15 CHKA PGPEP1 SLIT1 CFAP44 PPP1R14A ASIC1 TECPR2 ENDOV RBX1 IQCJ-SCHIP1 PRUNE2 PDE2A FAM149A PPFIA1 MRAS RTL5 RND2 ATP1A3 NEK3 DIPK1A
GALNT16 NDRG3 KCNMB3 KIF13B PRODH H4C3 INTU CACNA1I HOMER2 ARHGEF10 EBLN2 BEX3 FAM219B ARL8A SPRYD3 ZNF487 SERF1A PAQR4 PRELID3A RFC1 PRMT2 FRMD5 GNAI1 ACAP3 WASHC3
FAM221A DRP2 FAM241B SHC3 UQCRB ITSN2 FICD ITPKB CERS5 DCLK2 PRKCE MCF2L2 SRI INPP1 CCDC28A MTRES1 ATP5MJ LANCL1 AKAP3 ZNF583 RASGRP3 NRBP2 PSEN1 GIGYF2 TMEM192
TXNL4A PAF1 FSIP1 SRGAP3 MPP2 NKIRAS1 CTSF LZTR1 RILPL1 FGF17 SMARCA2 MTCH1 CHMP2A CSTPP1 ANK2 TMEM50B AP3M2 SRSF11 YJEFN3 SEC22C BBS2 SYBU SLC15A2 ALDH1L1 NAA10
BAG4 DTNB DCXR LUC7L2 NMB RNF157 PTPA CIMAP3 PTPRN HSPH1 PCSK6 PRKCZ GDF11 BRSK2 MAP6 PRAM1 LAT2 ZHX1 ZSWIM7 HARS1 AMOT CCDC43 CRB1 TNRC6B NEBL
MEGF9 BCO2 DUSP18 SYCP2 RAB9B ZFR CHRM3 IDNK TOGARAM1 TCAP ARL10 ABR NEURL1 GTF2IRD2 IFITM10 GTF2F1 CCDC171 GCSH EPM2A PPFIA4 GGNBP2 ULK2 FUZ NFIB EPHA10
CNTNAP1 INIP KIF1B FKBP1B FAM182B DNAJC12 DLGAP1 FAM131B CEP63 BACE1 DENND6B MCF2 ANKRD46 TMEM170A SAP30BP TMT1A PRRT2 SCOC ZFYVE9 COA3 ALDH5A1 FKBP2 CPE OPTN MZT2A
LRRC2 ETFB CAMTA1 AGGF1 RING1 VAMP1 SYTL4 TMTC2 ENSA CRYGS TBC1D3H PRR29 ABHD6 BRICD5 ZMYND11 PYGM TRPV3 ZNF133 POU6F1 CAPS GRIK4 LDB3 FAM133B ZNF821 NCOA7
REPS2 TUB RNF11 TULP4 VMO1 CHD9 SPHAR TOLLIP ABAT USP16 SV2A CBR1 CPEB2 TERF1 OXTR TMEM42 MYH15 CRYZL1 MBNL2 MIR4763 TTC21A DNAH17 TFAP2E RNF214 TBKBP1
KIF1A FAM78B NMNAT1 CCDC163 C4orf36 KIF3B SEMA4D SCG2 AKTIP ZNF292 ATP6V0A1 BRD7 STXBP1 NDRG1 PRDM2 MRI1 ARHGAP44 TBC1D3 MUM1 CCDC180 RGCC

Low expression (1785):
ZNF837, DDI2, NOA1, ETNK1, SMCR8, SLC67A2, NEU3, ZNF597, ARHGEF39, DDTL, CBLB, WEE1, RBM45, PRRC1, MYC, LNX2, ZSCAN25, PPP4R1L, INTS5, OXA1L, H3C10, NCOA3, NHEJ1, GCOM1, PIGO,
COX10, DDX20, SINHCAF, SLC23A3, ALG10, WDR36, ERN1, TTI2, DARS2, SRBD1, GEMIN4, ZBED4, SLC25A24, DDOST, CMTR2, NT5C1B-RDH14, METAP1, CLP1, RBM12, NUP98, IPO4, SEC23IP, HELQ, TFB2M, LCMT2,
FANCC, WARS2, ZCCHC4, FNDC3B, CALR3, RRM2, CDK12, ZFPM1, ZBTB2, USP6NL, TPGS1, FASTKD3, NR2C2, SNIP1, POLR1B, AFG2B, ZNF45, SFT2D3, ST20-AS1, ABCC1, SLAIN2, TET3, PREP, PHF8, PHB2,
ZNF57, TMEM131L, ZNF561, PSMD5, MAD2L1BP, LMNTD2, SEC24A, RPUSD4, GDAP2, DDX59, ALG10B, ZNF180, NUP35, SCYL3, ZNF468, PPP1R15B, UBP1, GPN2, OVOL2, RIC1, PVRIG, ZNF599, ESPL1, MAIP1, TMEM39A,
SLC35F5, MASTL, LDAF1, SFT2D2, EIF2AK3, SACK1D, DHX35, GMPS, CMC1, NUP160, MMP19, MGAT2, DDX19B, PRDM10, E2F8, NDC80, GPN1, COP1, ZSCAN12, IL9R, SLC19A2, ZNF852, SCYL2, LYPLA1, TEX10,
DNMBP, LIMD1, TTC27, MCM9, BLTP3A, HROB, MED14, MCMBP, LRBA, PANX1, RARS2, ATP7A, ZW10, CEP76, SLC16A13, ATP11B, ASF1B, MED17, CNN2, MAML3, ETAA1, ALKBH1, CDCA4, LIN9, KANSL2,
ZNF845, BCL2L11, LRCH1, UVSSA, UTP15, H2AC15, SNRPB, DNAAF2, ZDHHC5, GMEB2, ZNF792, CITED2, TOPBP1, MCU, CENPA, CSNK1D, GORASP2, PAXIP1, KARS1, KDM2A, MELK, ENTPD7, TSPAN10, VTI1A, HSPA14,
PLAA, HPS6, EPS8L1, ITGB1BP2, NUP88, C6orf120, MARS2, ZNF384, AAR2, PRKD3, ARNT, ETV6, PDCD6IP, ALG9, LIG3, ZHX1-C8orf76, DYM, YTHDC2, SEC31A, WDR76, RFWD3, RCOR1, CCNJ, MAPK1IP1L, EIF3D,
PTBP3, PHOSPHO2, ERAP1, SEC24D, ZKSCAN4, GTF3C2, CDK2, IDE, H3C15, RFC3, DESI2, BACH1, DENND1B, NANP, RBM3, GTPBP2, LINS1, CTAGE4, CLCF1, MOB1A, GABPB1, ZBTB39, ADNP2, FAM110A, HAUS8,
IL4I1, TAF6L, NOB1, NEDD4, SIGLEC11, VANGL1, RACK1, SENP1, H3C6, PEX13, PDIA5, TRABD, TBL2, RC3H1, CDC45, TMEM209, TMLHE, FBXW2, DNAAF5, NDC1, SND1, DYRK2, SLC10A7, LDB1, USP19,
MYNN, LCLAT1, MOCS3, OSBP, MYO19, ZBTB21, PRMT2IP, ZFAT, ZNF628, APEX1, ZNF530, BIK, ZKSCAN3, CENPU, AMER1, SKA1, ZMYM1, TONSL, HDAC3, MAP3K15, NUSAP1, MYBL2, MGAT4B, FASTKD2, PPRC1,
B4GALT4, RINT1, TICAM2, ZKSCAN8, LAG3, PIGC, CTPS1, ZNF200, TBP, DTL, MLX, CDC42BPG, TCF19, WDR90, TRPM7, GANAB, SCAF8, CANT1, PPIP5K2, ZNF598, NRBP1, DDX31, PDK3, GCN1, TROAP,
DGKH, CASZ1, ABRAXAS1, SHPK, TIGD5, CBLL1, PHC3, IARS1, BRPF1, DNAJC13, ANKLE2, TMED7-TICAM2, EIF2A, DCAF12, PLEKHN1, ZNF687, YBX1, SLX9, GTSE1, POLR3C, PDK1, ZNF217, CCDC134, CTAGE8, PIK3R4,
USP38, SP3, KDM6A, CDKAL1, SLC25A3, EXOSC3, GOLPH3, WDR3, RP2, IFT70B, SLC30A5, MMADHC, RAB38, PLAGL2, TTC39B, CHEK1, EXT1, H2AC25, SLC30A6, LARP4B, C1orf74, C8orf76, ABCD1, UBE2C, FBXO38,
KLF10, ARFGEF1, VPS33A, RAD51, AGBL5, ZNF658, POLE, PRG2, RNFT1, POLE2, YEATS4, CDIN1, TGIF2, ZFYVE26, BEND3, ORC1, LATS2, CYP27B1, DIMT1, ARHGEF35, ATG5, EZH2, PIGN, GLB1, INTS14,
MIER3, VPS26C, TAB3, GART, DBR1, NUDCD1, SSR2, TP53RK, ARF6, TOP2A, LINC01465, SLC37A3, KLF11, ADAT3, OTULIN, KLHL11, NKIRAS2, CDK1, TMPPE, NCAPG, FBXO28, APOBEC3B, POLR3B, KTI12, ANO6,
H2BC15, MED23, CDCA2, PHLDB3, INTS6, HNRNPF, AURKB, POLA2, FHIP1A, EXT2, SPRTN, LIMS4, EFL1, ASAH2B, QTRT2, DIAPH1, CLINT1, NSUN3, ERI1, WDR62, WDR1, STT3B, PDCD2, DERL1, SEC24B,
FANCF, CDCA7, BUB1, DCLRE1A, TCTN3, SPTY2D1, METTL4, ZNF28, PBK, ZXDB, ACTL6A, EPHA1, KIF2C, MAPKAPK5, COPB1, TSC22D2, POFUT3, QARS, GMDS, SPICE1, QRICH1, ANKEF1, SMAD4, LSM7, SH2D3A,
MTX1, LIPT2, AP3M1, HIVEP1, HMGXB3, ZNF480, EP400P1, ZNF777, TMEM102, FDXACB1, OXSR1, TENT2, NUP153, KNTC1, ERGIC1, SOCS1, NSMAF, BCL2L12, FLNA, PMM2, GFPT1, IL20RB, BRCA2, CENPP, MTHFSD,
ZNF408, DHX8, PRKAB1, TMEM185B, TEX22, STXBP4, KIF23, BRAF, ZNF670, MYD88, ZNF551, ZNF800, PIMREG, WRAP53, KIF18A, TMEM168, LRR1, CLDN23, BFAR, ELK4, TRRAP, MKI67, DDX28, GTPBP8, NEIL3,
NARS2, ZBTB37, F2R, FBXO48, NEMP2, ZNF282, FLII, DR1, XPO4, YRDC, NEDD1, HAPSTR1, KNL1, ZNF460, KIFC1, CAPN1, RBM15, INTS9, IFT70A, BZW2, NUP54, CEP55, PSMA1, BCL10, CNOT10,
SUSD1, SLC67A1, ZNF41, CHCHD3, ZNF407, SBNO2, CNOT1, ADSL, RREB1, SRRM5, DCP1B, OSBPL9, TRAPPC8, PANK4, CREB3L4, RAD18, TACC3, GAPDHS, LRRC8E, ZNF823, PIGW, MFN1, ZNF8, PGM2, POFUT1,
RSPRY1, CLCN5, ATP2A1, SHQ1, PLEKHG2, PRDM11, ZBTB42, PCID2, CAPN15, POT1, TRMT44, ARSB, CCDC71, C5orf34, OXNAD1, URB2, CHEK2, ITPRIP, NUP37, EIF4A1, MIOS, DLST, PLS1, ZNF486, THBS1,
B3GNT9, PLCXD2, SLC16A7, HEATR1, SPINT1, FRRS1, ZNF678, TFRC, PPP4C, FAM114A2, ADIPOR1, COQ2, GMPPB, FANCD2, CDC73, EPHB4, WDR77, FARS2, RCL1, ATRAID, VWA8, AFG2A, TBCCD1, MACROH2A1, ZNF79,
MNMIP1, CSTF2, PARP4, RBM7, POLR2B, BUD13, TAS2R31, ARL17B, SIKE1, RSU1, TIRAP, VPS13B, NUAK2, RAD23B, CUL4A, FBXO22, MEMO1, ABT1, C5orf22, MAK16, YTHDF2, RBM44, UBE3C, ZNF75D, TRIM32,
DUSP11, ESYT1, VCL, UNC93B1, CHPF2, RPRD1B, CYREN, NXT1, APAF1, RNPEP, CRY1, SUPT20H, ARCN1, FANCE, FASTKD5, PUS10, KLHL15, MOGS, PARPBP, PLPP6, RYK, EME2, PIAS2, LPCAT3, AMMECR1L,
TMEM177, GPHRB, SACK1G, ASAH2, KIF11, MED26, ACTR3, CTDSPL2, ATF1, MTFR2, TAF5L, FBXO5, HSPG2, ZSCAN2, BRIP1, CSTF1, PGBD2, NCAPD3, KDELR3, MTFR1, EXO5, POLD1, ATP13A3, ZNF496, DHX16,
LATS1, CDK8, TIPRL, CYB5R4, SLC25A15, TMED2, NCCRP1, PLEKHM3, LBX2, CS, LTA4H, ARHGEF19, ZWILCH, C18ORF21, COG5, ZNF574, TRAF7, NFE2L3, POLQ, KDM5C, ANTXR2, GEN1, LIF, NHLRC2, TEX12,
DCLRE1B, CRAMP1, ASCC3, NFKBID, SYCP2L, HEXB, USP3, TAF2, PSMA5, NUP85, ARFGEF2, COMMD10, MTOR, ABCE1, TGIF1, MCM8, H3C14, AMIGO3, DDX47, ZNF646, FANCA, ZDHHC12, HMGN4, SPNS1, RANBP10,
PRKAA1, COA1, CENPN, TRAPPC11, PLEKHG6, SP6, BUB1B, SURF4, RNLS, CD79A, SMG8, CCNT1, OIP5, TTK, POU5F1, RALGPS2, PGBD3, POLR1A, SHLD2, EGR2, LRRC40, TRAM2, TMEM131, PHLDA2, KCTD9,
EEF2KMT, TRIM5, ZNF416, NUP50, PLEKHA8, HAUS1, B3GNT8, STYX, MAP10, MAEA, ADAMTS15, SPIN3, APEX2, PPM1D, ZNF367, PRDM15, ATR, INTS8, SVIL, EXOC8, CRACR2A, PIAS1, SOX30, NONO, E2F4,
DDIAS, DERL2, XBP1, MTMR8, DHX15, CXorf38, PBX3, ZNF165, EEF2, ZC3H12A, SPMIP4, NFRKB, TM9SF2, TES, DUS4L, GPR180, FBXL12, CD2AP, ASB7, IMMP2L, AGK, PTER, ZNF765, PABPC4, VCF1,
SNX25, XPNPEP1, NOL6, FAAP100, MCM2, PRMT9, PFN1, RCC1, DBF4, H2AC11, B3GALNT2, MAP3K1, SEC61A1, RAMAC, DALRD3, RPAP2, DLAT, PRICKLE3, NUP107, LTBP2, FAM111B, NRAS, CHUK, PRMT3, ALG13,
SLC16A5, ZFAND4, LRRC59, PCGF3, KNSTRN, COG6, DIDO1, GNB1L, GID8, NUP205, RHBDD1, ZNF107, OSTC, AFF1, USP9X, THADA, NUDT13, CCNYL1, PSMD6, AGFG1, DLEU1, NAT1, ELL3, ALDH16A1, ACOX3,
ZNF707, TMED5, ZNF581, NAF1, NUP155, ATAD2, CISH, EDEM1, ZNF230, NAA50, SRPRA, SLC39A3, IER5, EHMT1, POLR1H, ZC3HAV1L, MAMDC2, BORA, LARP4, CENPH, ZSCAN20, ZNF250, DCAF13, USP39, MBTPS1,
PHRF1, MYCBP, ZNF93, PDXDC1, TMPO, PHTF2, ADM2, ZNF701, APEH, STON1-GTF2A1L, TMEM218, TWNK, UBE2S, ZNF586, SIN3A, ZNF442, PCNX3, TMEM135, ZNF699, EPB41, BTF3, IMPDH2, ITGA5, SRSF2, MTAP,
FUT4, LRRC3, NFYC, PLEKHF2, FAM91A1, C1QTNF12, CCDC71L, SKA2P1, GPBAR1, WDR5B, GFI1, FAAP20, TNFAIP8, ZNF675, DCPS, CNOT11, NCK1, SAAL1, RFX7, CCNG1, FZD6, NPW, LRIG2, ZSWIM4, PGK1,
DLGAP5, ARID3B, SF3B3, SEC23A, RER1, FTSJ1, CHAF1B, ZNF543, PDSS1, CDCA5, GLA, AMMECR1, SLC25A5, MME, CD164, PGBD4, DET1, ALYREF, ARF4, HAS3, THAP12, DTWD1, POLR1D, UBA5, SP1,
ZNF321P, ABCB10, RAG1, RB1, PDE12, POC1B-GALNT4, ZNF778, ZNF100, TRAF6, KLHDC10, ZNF526, TET2, MAML1, EIF4B, H2BC18, WDFY1, LIN54, TIMCC, SGO1, H3C4, PALB2, ZNF134, MTMR14, IGF2R, RGPD1,
PHLDB2, LTN1, CDCA3, MCM10, MAD2L1, ALG2, ING1, PLK4, CRLF3, POR, TOR1A, IPMK, CDKN3, CXCL3, USP15, B3GNT5, WRN, PMEL, RNF122, EIF4G2, DCUN1D3, XPO5, RAB5IF, SLC6A6, GCC1,
TCF3, POLR3E, ME2, NCAPD2, WDR12, C8orf58, GRPEL2, ZBTB5, TXNDC5, PEX3, ARAF, C4orf46, RAD54B, LDAH, PRMT6, XRCC5, UBE2D1, SPCS3, FAM86C1P, XRCC6, NUP58, UBQLN1, NT5C, DPP4, SOCS2,
YARS2, NCAPH, PSMG4, PRDM5, SPC24, PAPPA, CARNMT1, HACL1, HMMR, CCNB2, CHRNA5, ZNF317, CGGBP1, ASPM, UFSP1, CHMP7, TRAPPC9, WDR18, PSTPIP2, MBD5, TMEM87B, GPR157, RTTN, NRIP1, PKMYT1,
HNRNPAB, ZNF140, RPN1, RRAS2, ZYG11A, EFNA4, BTN2A2, CSNK2A2, NEMP1, SLC35C1, NAA30, EIF2AK1, PDGFD, ATP1A1, SLC25A40, EXO1, PATL1, ATF7IP, F2RL2, ACLY, PPTC7, B4GALT3, GALNT4, TOE1, PTBP1,
TRNT1, B4GALT1, GAS2L3, FAM76B, ATP5F1C, DYNLT4, EIF2D, MTBP, G3BP1, ZFP64, RPN2, RBL1, CCDC6, FBXL4, GJA9, NOL11, FIRRM, POLR2D, ZNF668, TUBGCP3, ESRP2, METTL22, PROSER2, GNAT2, FASTKD4,
TEC, AMBRA1, MLH1, CRYBG2, DCST1, DSG2, PLEKHG4, GINS3, POLR2C, AGPS, AGO2, TMED3, EFTUD2, SLC35G1, TXNDC9, SCNN1A, CAPN12, PARP16, KATNIP, STARD5, TUFT1, ATP6V0A2, USP45, TDP1, TTC12,
TASP1, RCAN3, ZNF746, MMS22L, DPH6, TPP2, AQR, ZZEF1, ELAC2, PTTG1, APH1A, ARF1, CBX2, MED21, TIGD2, PPP1CC, MBOAT1, CTSC, IGF2BP2, C1orf116, FBXO46, C1orf159, ZNF449, ACTMAP, SLC1A5,
GUCD1, SNRPC, PRC1, CDC23, RECQL, ACTL10, ZNF287, TRUB1, HMGA2, CDC14A, MCUB, TRAM1, FAAP24, ARL5B, ZNF473, TNFRSF10B, ZPR1, SMAGP, RIPK2, DMXL1, EIF3E, HPS3, ZNF816, ZNF518B, CELSR1,
IRAK1BP1, CCAR2, SLC52A2, ALKBH8, H2BC11, BIRC5, MEX3A, ASTE1, TRIM27, FOXH1, RBM15B, GTF2H1, EIF3L, ZDHHC3, EXOC3L2, MYSM1, DCAF1, APRT, TPX2, AJUBA, SCO1, AP4E1, CDCA8, RGP1, GFM2,
MYL12A, ZNF697, RAF1, FAM86B2, MED20, MST1L, SPDYA, PIP5K1A, TIMM8A, SIAH1, WDR33, RP1L1, ELMOD2, ITGB3BP, OSBPL3, EIF4A3, HEATR5B, USP10, CIAPIN1, ARHGEF5, IKBIP, SUV39H2, CDCA7L, SCAI, BCOR,
CDC42EP3, RGPD4, P2RY4, VPS25, CDR2, CCDC102A, CENPK, ZNF90, LRRC14, VASP, MANEA, EIF4G1, MCL1, PELO, M6PR, MARCHF5, NCSTN, MBNL3, WDR55, TCF7, CDK7, ZSCAN5B, C10orf55, GTF3C3, NUDT15,
PLSCR3, LOX, TP53I3, LRRC45, SHKBP1, SLC25A52, JMJD4, SLC33A1, PARG, PLAGL1, TXNDC12, FAM186B, C9orf152, DCUN1D5, SETD9, E2F2, ETV3L, MTHFD2, ATP8B3, CASP6, NUS1, TMEM43, CEP192, APOOL, FBXO30,
H2AC7, PABIR1, SOCS7, EME1, AFG1L, FANCI, ZNHIT2, C1orf174, TNK1, PCGF6, ZSWIM3, HUS1, DNA2, DYNLT2, ZNF616, CAPRIN1, ZNF304, HSH2D, RFT1, WDR24, VPS37A, CTDP1, TTC36, KLHL28, CASP2,
RNF126, USPL1, RGPD8, SLC26A7, RNF4, POLR3D, PDS5A, SUZ12, MRE11, LMBR1, TRDMT1, MIPEP, ACTR5, XRN1, ZNF256, TSACC, RFESD, ZNF20, RAB11FIP1, EIF2S3, MAD1L1, CORO1B, TRIP13, HJURP, MGME1,
POFUT2, HAT1, ZDHHC13, PIGL, NUMB, FANCM, TIFA, EVC2, OSBPL10, BMF, PRKDC, ZNF669, PTX3, LOXL4, RIOK2, EIF3H, PYROXD1, TIMELESS, UBA2, IRF4, IMMT, HELB, LYSMD3, ZNF7, FHIP1B,
KIF24, ATG2A, FBXL14, B3GNT2, AURKA, TAF1A, NPAT, XRCC3, ANXA9, EVC, SLC36A1, NLE1, UBAC2, VARS1, CEP72, SESN2, IQGAP3, PPP1R3B, C1QBP, SLC35A4, MTMR12, DDX19A, DNM2, ZNF548, MAPKAPK2,
LMAN2, PPP6R3, CKAP2, MRS2, GTF2B, TSSK3, NIPA2, C3orf52, BYSL, HEATR6, TGDS, UBAP2L, CCDC51, INTS7, ZNF85, ZBTB41, LTBP4, KIAA0586, CLEC2D, LOXL2, FGFR4, TMOD3, COPZ1, OBSCN, VCP,
H2AC20, RAB35, GGACT, LOXL1, PROSER1, TMEM161B, EIF3I, BTG3, EIF2B1, GNAI3, ANAPC1, SLC71A1, PHETA2, CLPP, MIEF2, SLC30A7, FNDC3A, H2BC9, GORAB, UMPS, MTFP1, EEF2K, OSER1, TLR3, SNRNP40,
VCPIP1, POGLUT3, TRIP12, CASP3, ZNG1B, ARG2, TSTD2, NCOA2, TNFAIP3, TP53, RAE1, GLRX3, LTB4R, NIPAL1, WDR46, NEDD9, ZNRF2, ETV3, NEK8, RNGTT, TUBGCP2, STIL, TBC1D19, RNF2, KIF14,
ABCC4, PGLS, NAPRT, LRFN3, BZW1, ADPGK, ADGRG2, RTKN2, H2BC8, PDCD10, NUP188, MYEOV, ZC3H10, CLIC1, TBC1D10A, CLIC3, GALNT5, DUS3L, SCML1, PLBD2, PMPCB, LMNB2, EEF1G, ENO3, FUOM,
MTX3, FPGS, F2RL1, CPSF6, AP5M1, ECT2, CHST14, FBXW8, NADK, CDC6, NOCT, MAPK14, CIROZ, POC1A, PDSS2, XRCC4, ATP10D, ZNG1A, MDH2, ALDH1B1, XPR1, BCL9L, SCN5A, SLC38A1, ZNF155,
LRPPRC, CHAMP1, ODC1, TPBG, BRWD3, ETF1, TMEM253, MTERF1, HS3ST3B1, EIF4EBP1, ZNF696, ZNF280C, DDX3X, TSKU, ARIH1, TMUB1, HM13, THOC3, TP53I13, C3orf38, DECR2, MAN2B1, ZNF684, PRELID2, PDE6G,
CENPM, NBEAL2, ZNF627, CHIC2, PUS7, ETV2, NFKBIZ, OSGEPL1, TMEM161A, PFAS, DHRSX, EDEM2, SYDE2, ZBTB6, NCAPG2, PTK7, GPC3, SPATC1L, TAF9, BRAP, CDC123, SZRD1, PRUNE1, FNTA, CEP120,
HESX1, C5orf15, PDIA4, RFX5, TRIOBP, TRIM34, N4BP2, LBR, STAG1, H3C12, TRIM6-TRIM34, CCDC126, EML4, EIF3M, ZC3HC1, CTBP1-DT, LARGE2, DSE, ZNF43, NOD1, SEPSECS, BTAF1, SERINC2, KCMF1, PCNA,
RAB8A, ZNF267, AHCY, KDM8, TOR4A, FOXM1, TRMT5, UTP25, SPIN4, GPBP1L1, TNFRSF6B, GLI1, ECD, VMP1, SCMH1, MED1, TBX1, MKNK2, DPP3, CNNM4, RBBP7, ACP6, APOBEC3F, SYNE2, ATP11C,
MYO18B, C19orf48P, ILF3, XKRX, SLC10A3, GNL2, TMEM154, E2F5, CCT8, TMEM182, EDEM3, POGLUT2, MMP11, MARCHF7, ITGA4, ALG3, PEX1, SHMT2, TRIM6, DCBLD2, DRAM1, ARHGAP11A, GCNT4, IARS2, SEC24C,
FAM111A, EDARADD, IKBKG, COPB2, NCOA4, ILF2, TM9SF4, BICC1, ERCC6L2, SUSD2, HIPK4, LAPTM4A, MARVELD1, SDHAF3, CENPI, CNOT9, TESMIN, H3C13, DDX54, KLF5, ADAMTSL4-AS1, GALNT2, UGCG, TRIT1, RUMY3,
TIMM23B, PTDSS1, UBE2G1, CUL4B, C6orf132, STK11, SLC12A6, TEX30, TTC31, CD58, ZNF782, PRPF4, ARK2N, DOT1L, ACTR8, ZNF16, CDT1, G2E3, FBXO43, ZNF283, TRIM35, MEN1, COPS3, ULBP3, BMPR1A,
MCM5, CCR7, SLC25A35, SMAD2, RRN3, COG3, ELF4, SEC22A, MEGF6, STAG3L4, XYLT1, CSNK1G1, UAP1, STK17B, ZNF749, CKAP2L, FKBP7, RAB43, MEX3C, EPG5, SNRNP200, ATG16L1, ZNF784, ACP1, MBTPS2,
MPLKIP, WDCP, GSTCD, HCCS, SLC67A1-AS, ZBTB11, PCNX4, SERPINE1, SOAT1, FER1L6, ERLIN2, EIF3G, RDH13, RARA, REEP4, SMG1, UTP14A, THG1L, AGL, PSME4, UBE2I, CHAC2, STAT1, SMCHD1, CNOT7,
TMEM69, ADGRG6, ABHD5, SMYD2, AKAP8, CDNF, CLPTM1L, PRORP, H2BC4, KDM1A, TRAF5, ADGRF3, PRMT5, SNRPA, DDB2, TIAL1, BCDIN3D, UHRF2, PRPS2, UBR1, RAPH1, BAK1, HK2, SCAND1, CUL7,
EARS2, CCNB1, PRPF8, COA7, JPT2, COL5A1, CD46, MEX3B, MINPP1, ELL, DNAJC10, TIGAR, RIPK1, ESCO2, TUBA1C, SLC25A32, TFDP1, DSN1, LINC02901, AIRIM, GALNT1, LAMP3, NUP93, CKS2, FKBPL,
MINDY4, TLDC2, DHDDS, ACTN1, TRAPPC13, SRSF9, MTO1, AREL1, CREB3L2, TFG
